microRNA set: DCTD
Species: Homo sapiens
Database: miEAA, miRTarBase mature

microRNAs (8):
- hsa-miR-1229-3p
- hsa-miR-1301-3p
- hsa-miR-124-3p
- hsa-let-7b-5p
- hsa-miR-26b-5p
- hsa-miR-101-3p
- hsa-miR-92a-3p
- hsa-miR-7-5p
